anatomical structure morphogenesis
Xenopus tropicalis, Gene Ontology annotations

The process in which anatomical structures are generated and organized. Morphogenesis pertains to the creation of form.

Identifier: GO:0009653
Synonyms: anatomical structure organization; morphogenesis
Parent terms: is a developmental process; part of anatomical structure development
Child terms with annotated genes: cell morphogenesis (294); morphogenesis of a branching structure (3); lymphangiogenesis (3); lens morphogenesis in camera-type eye (3); heart valve morphogenesis (3); cardiac chamber morphogenesis (2); establishment of tissue polarity (9); post-embryonic animal morphogenesis (1); animal organ morphogenesis (161); body morphogenesis (39); central nervous system morphogenesis (2); hindbrain morphogenesis (1); cerebellum morphogenesis (1); cranial nerve morphogenesis (1); cerebellar Purkinje cell layer morphogenesis (1); cerebellar cortex morphogenesis (1); appendage morphogenesis (8); tube morphogenesis (95); lymph vessel morphogenesis (3); post-anal tail morphogenesis (2); anatomical structure arrangement (1); embryonic morphogenesis (201); anatomical structure formation involved in morphogenesis (191); tissue morphogenesis (108); cell projection morphogenesis (247); anatomical structure regression (2); retina morphogenesis in camera-type eye (9); head morphogenesis (3); developmental growth involved in morphogenesis (51); retina vasculature morphogenesis in camera-type eye (1); renal system vasculature morphogenesis (1); kidney vasculature morphogenesis (1); ectodermal placode morphogenesis (3); nephron morphogenesis (6); glomerulus morphogenesis (2)
Aspect: biological process
Further genes annotated only to more specific terms: 707
Evidence codes: IBA biological aspect of ancestor; IEA electronic annotation

Genes annotated directly: acts upstream of or within, IEA (27):
- zfpm2 (zinc finger protein, FOG family member 2)
- cd44 (CD44 molecule (IN blood group))
- duox2 (dual oxidase 2)
- fscn2 (fascin actin-bundling protein 2, retinal)
- ilk (integrin linked kinase)
- fzd3 (frizzled class receptor 3)
- plxna2 (plexin A2)
- pax6 (paired box 6)
- tgfb2 (transforming growth factor beta 2)
- fgf3 (fibroblast growth factor 3)
- rab23 (RAB23, member RAS oncogene family)
- col18a1 (collagen type XVIII alpha 1)
- wnt3a (Wnt family member 3A)
- fat2 (FAT atypical cadherin 2)
- prkx (protein kinase cAMP-dependent X-linked catalytic subunit)
- duox1 (dual oxidase 1)
- lhx1 (LIM homeobox 1)
- pax3 (paired box 3)
- mmp14 (matrix metallopeptidase 14)
- tbx1 (T-box 1)
- plxnd1 (plexin D1)
- fat1 (FAT atypical cadherin 1)
- lrp5 (LDL receptor related protein 5)
- nphp3 (nephronophthisis 3 (adolescent))
- cdc42 (cell division cycle 42)
- tbx6 (T-box 6)
- pax6l (paired box 6 like)

Genes annotated directly: involved in, IBA (35):
- foxd1 (forkhead box D1)
- smad1 (SMAD family member 1)
- pitx3 (paired like homeodomain 3)
- foxd4l1.2 (forkhead box D4 like 1, gene 2)
- foxa4 (forkhead box A4)
- smad10 (SMAD family member 10)
- foxd4l1 (forkhead box D4 like 1, gene 1)
- armc5 (armadillo repeat containing 5)
- foxe3 (forkhead box E3)
- smad2 (SMAD family member 2)
- pitx2 (paired like homeodomain 2)
- atoh8 (atonal bHLH transcription factor 8)
- foxd2 (forkhead box D2)
- foxi1 (forkhead box I1)
- foxq1 (forkhead box Q1)
- smad6.2 (SMAD family member 6, gene 2)
- foxd3 (forkhead box D3)
- foxc1 (forkhead box C1)
- foxi3 (forkhead box I3, gene 1)
- foxi2 (forkhead box I2)
- smad3 (SMAD family member 3)
- smad4 (SMAD family member 4)
- foxb1 (forkhead box B1)
- foxb2 (forkhead box B2)
- smad6 (SMAD family member 6)
- smad9 (SMAD family member 9)
- foxl3 (forkhead box L3)
- pitx1 (paired like homeodomain 1)
- foxa2 (forkhead box A2)
- foxa1 (forkhead box A1)
- foxl2 (forkhead box L2)
- foxi3.2 (forkhead box I3, gene 2)
- foxl1 (forkhead box L1)
- foxe1 (forkhead box E1)
- smad7 (SMAD family member 7)
